XIAP messenger RNA (XIAP mRNA)
Therapeutic Target Database, clinical trial target

Gene: XIAP
Synonyms: hILP (mRNA); hIAP3 (mRNA); hIAP-3 (mRNA); Xlinked IAP (mRNA); X-linked IAP (mRNA); RING-type E3 ubiquitin transferase XIAP (mRNA); Inhibitor of apoptosis protein 3 (mRNA); ILP (mRNA); IAPlike protein (mRNA); IAP3 (mRNA); IAP-like protein (mRNA); IAP-3 (mRNA); E3 ubiquitinprotein ligase XIAP (mRNA); E3 ubiquitin-protein ligase XIAP (mRNA); Baculoviral IAP repeatcontaining protein 4 (mRNA); Baculoviral IAP repeat-containing protein 4 (mRNA); BIRC4 (mRNA); API3 (mRNA)
Class: mRNA target
EC number: EC 2.3.2.27
Function: Acts as a direct caspase inhibitor. Directly bind to the active site pocket of CASP3 and CASP7 and obstructs substrate entry. Inactivates CASP9 by keeping it in a monomeric, inactive state. Acts as an E3 ubiquitin-protein ligase regulating NF-kappa-B signaling and the target proteins for its E3 ubiquitin-protein ligase activity include: RIPK1, CASP3, CASP7, CASP8, CASP9, MAP3K2/MEKK2, DIABLO/SMAC, AIFM1, CCS and BIRC5/survivin. Ubiquitinion of CCS leads to enhancement of its chaperone activity toward its physiologic target, SOD1, rather than proteasomal degradation. Ubiquitinion of MAP3K2/MEKK2 and AIFM1 does not lead to proteasomal degradation. Plays a role in copper homeostasis by ubiquitinationg COMMD1 and promoting its proteasomal degradation. Can also function as E3 ubiquitin-protein ligase of the NEDD8 conjugation pathway, targeting effector caspases for neddylation and inactivation. Regulates the BMP signaling pathway and the SMAD and MAP3K7/TAK1 dependent pathways leading to NF-kappa-B and JNK activation. Acts as an important regulator of innate immune signaling via regulation of Nodlike receptors (NLRs). Protects cells from spontaneous formation of the ripoptosome, a large multi-protein complex that has the capability to kill cancer cells in a caspase-dependent and caspase-independent manner. Suppresses ripoptosome formation by ubiquitinating RIPK1 and CASP8. Acts as a positive regulator of Wnt signaling and ubiquitinates TLE1, TLE2, TLE3, TLE4 and AES. Ubiquitination of TLE3 results in inhibition of its interaction with TCF7L2/TCF4 thereby allowing efficient recruitment and binding of the transcriptional coactivator beta-catenin to TCF7L2/TCF4 that is required to initiate a Wnt-specific transcriptional program. Multi-functional protein which regulates not only caspases and apoptosis, but also modulates inflammatory signaling and immunity, copper homeostasis, mitogenic kinase signaling, cell proliferation, as well as cell invasion and metastasis.

Drugs by highest clinical status
Phase 2: ASTX660 (inhibitor)
Phase 1/2: AEG35156
Terminated: EMBELIN (inhibitor)
Investigative: ARPFAQK-FAM (inhibitor); AVPIAQKSEK-FAM (inhibitor); SM-337 (inhibitor); SM-131 (inhibitor); BV-6 (inhibitor); SM-122 (inhibitor); AZD5582 (antagonist)
